minus-end-directed microtubule motor activity
Candida albicans SC5314, Gene Ontology annotations

A motor activity that generates movement along a microtubule toward the minus end, driven by ATP hydrolysis.

Identifier: GO:0008569
Synonyms: ATP-dependent microtubule motor activity, minus-end-directed; ATP-dependent minus-end-directed microtubule motor activity; microtubule motor activity, minus-end-directed; minus-end-directed ATP-dependent microtubule motor activity
Parent terms: is a microtubule motor activity
Aspect: molecular function
Evidence codes: ISS sequence or structural similarity

Genes annotated directly (1):
- DYN1 (dynein heavy chain): enables, ISS PMID:15590831
